# Cercopithecine betaherpesvirus 5 tegument protein pp71 (gene: UL82)

Organism: Homo sapiens
Source: Enrichr library Virus-Host PPI P-HIPSTer 2020
Set type: human proteins that interact, or are predicted to interact, with a virus or viral protein
Resource: http://phipster.org/

Genes (37):
ARHGEF4, ATM, B2M, BAG3, BRCA1, CD8A, CSNK2A1, DUT, EP300, ERVK-9, FN1, GRB2, ITGA4, ITGB1, KIR3DS1, LILRB1, LILRB2, NPM1, PFAS, RAD23B, RB1, RBL1, RBL2, SFN, SRC,
STAT1, STAT3, SUMO2, TARS1, TRIM28, VCAM1, YWHAB, YWHAE, YWHAG, YWHAH, YWHAQ, YWHAZ
